# Vaccinia virus DNA polymerase (gene: E9L)

Organism: Homo sapiens
Source: Enrichr library Virus-Host PPI P-HIPSTer 2020
Set type: human proteins that interact, or are predicted to interact, with a virus or viral protein
Resource: http://phipster.org/

Genes (61):
YWHAE PFAS ELAVL1 RAD23B UBC TRIM28 ABI1 BAG3 NCBP1 CTNNB1 YWHAG PSMD1 CSNK2A1 STAT3 EP300 VCP ESR1 PAN2 ATM HSP90AA1 TP53 SIRT1 APP ITGA4 TARS1
FN1 SRC SQSTM1 STAT1 TAP2 CD8A SRPK2 TRIB3 EZR UBD PSMD4 HSPA5 FASLG GSK3B GRB2 YWHAZ NPM1 BRCA1 MSN HSPA8 SUMO1 HSPA4 SFN PDE4D EVL
YWHAQ PAICS B2M FMNL1 EGFR CDK2 MEX3C YWHAH VARS1 VCAM1 YWHAB
